PMC4989457-13073 2016 339 MOESM9 ESM.xls-MITF Q1 Vs Q4-Gene Id HUGO ID MITF
Homo sapiens, Enrichr library Rummagene transcription factors

Study: PMC4989457
Set type: gene sets mined from supplementary tables of open-access papers
Resource: https://rummagene.com/

Genes (77):
ABCB9, ABR, ADAMTS12, AKAP7, AOPEP, ARHGAP5, ATP5F1C, BNC2, BRD10, CD48, DCAF4, DCAF4L1, DCAF4L2, DHX32, DRC9, EPB41, ERI2, FDFT1, FNIP1, FOXO3, FRMD4B, GPR4, HPGD, HPS3, HSF4,
IRF4, KCNAB2, KIF26B, LETM2, LIMA1, LIMS1, LOXL3, MITF, MTCL2, MTFR1, MYO10, NR2F2, PECR, PELO, PLXNC1, PPFIBP2, PRB1, PRB2, PRB3, PRB4, PRH1, PRH2, RAB27A, RABGAP1L, RAD51D,
RAI14, RTEL1, RWDD3, SAMD11, SBNO2, SEC14L2, SEPTIN9, SH3BGR, SIRPB1, SIRPG, SLC11A2, SLC12A8, SLC45A2, SLC45A3, SOCS6, STAG2, STARD10, TBXAS1, TMEM256, TMEM79, TPM1, TRAF1, TRAF3IP2, TSPAN4, TTC39A,
UBR4, WWC2
